pyrimidine nucleobase transport
Macaca mulatta, Gene Ontology annotations

The directed movement of pyrimidine nucleobases, one of the two classes of nitrogen-containing ring compounds found in DNA and RNA, into, out of or within a cell, or between cells, by means of some agent such as a transporter or pore.

Identifier: GO:0015855
Synonyms: pyrimidine base transmembrane transport; pyrimidine base transport
Parent terms: is a nucleobase transport
Child terms with annotated genes: uracil transport (2); thymine transport (1); pyrimidine nucleobase transmembrane transport (2)
Aspect: biological process
Evidence codes: IBA biological aspect of ancestor; IEA electronic annotation

Genes annotated directly (2):
- SLC28A1 (solute carrier family 28 member 1): involved in, IBA
- SLC28A3 (solute carrier family 28 member 3): involved in, IEA

Further genes annotated to more specific terms (2):
- SLC29A2 (solute carrier family 29 member 2)
- SLC29A3 (solute carrier family 29 member 3)
